Transcription factor: MEF2A (myocyte enhancer factor 2A)
Organism: Homo sapiens
Source: UniBind robust binding sites
Method: ChIP-seq peaks with a well-placed motif match, within 1000 bases of a transcription start site; from most of the collection's experiments

Genes with a site, most supported first (1209):
CAMTA1, ENSG00000237436, RNU5E-4P, DHRS3, ENSG00000288927, AC254633.1, RNU1-2, LINC00339, LINC01635, ENSG00000289694, ZNF436, Y_RNA, ZNF436-AS1, MACF1, RNU5E-6P, JUN, ENSG00000290013, AL450468.2, RNVU1-2A, RNVU1-6, ENSG00000233396, AC239799.2, H2AC20, H2BC21, ATP8B2,
SYT11, LMNA, MEF2D, ENSG00000288835, FCRLA, SLC41A1, ENSG00000286619, AC244034.2, LINC02608, AC092803.1, AC092803.4, ATF3, LOC124904530, LOC124904546, ENSG00000289377, KLF6, ENSG00000288755, CDC123, NUDT5, DEPP1, AC069547.2, RHOBTB1, LOC107984236, ENSG00000289834, AL133551.1,
AC063962.1, ZNF503-AS1, BMPR1A, AC067750.1, AL355490.2, LZTS2, ENSG00000226900, ENSG00000289518, ZBED5, ZBED5-AS1, ENSG00000255400, STX3, AP000640.1, ENSG00000289259, MALAT1, AP000769.2, C11orf24, LOC105369363, PICALM, AC005293.1, DUSP16, AC087239.1, ENSG00000289928, ABCD2, DDN,
NR4A1, METTL25, CCDC59, ENSG00000257345, RNU4-2, RNU6-927P, ENSG00000230731, CKB, MIR422A, RNU5A-1, RNU5B-1, RPLP1, FSD2, MFGE8, MEF2A, TNFRSF12A, PRRT2, ENSG00000238045, ENSG00000280893, ANKRD11, ANKRD11-AS2, MYO1C, SLC2A4, PER1, HDAC5,
ASB16, AC068234.3, ANKRD40, AC005920.1, AC005920.3, ENSG00000290039, SMG8, CYTH1, ENSG00000262001, PRELID3A, ENSG00000290068, TMED1, C19orf38, ENSG00000267082, IER2, KLF2, ENSG00000288919, FOSB, DACT3, DACT3-AS1, ZC3H4, MIR3190, MIR3191, PPP1R15A, PTPRH,
KLF11, TRIB2, AC009486.2, RHOB, ENSG00000290108, LINC01460, MAP4K3, ENSG00000288986, LOC105369167, ENSG00000235035, LOC105373496, RNU4ATAC, ENSG00000265451, NR4A2, ITPRID2, ENSG00000260742, KLF7, MIR7845, DNAJB2, SNAP25, SNAP25-AS1, ENSG00000279322, GNAS, LSM14B, ENSG00000289236,
ENSG00000288842, ENSG00000289489, YWHAH, YWHAH-AS1, ACO2, ENSG00000275981, RHOA, TCTA, ENSG00000290318, DAG1, AC096920.1, MIR1284, LNP1, DZIP1L, MRAS, CCNL1, FGF5, ANKRD55-AS1, MEF2C, RAPGEF6, KIAA0319, H4C3, H2BC5, ENSG00000289117, ENSG00000291338,
H4C4, H4C5, VWA7, HMGA1, ENSG00000288879, MAD2L1BP, GTPBP2, SUN1, HDAC9, AQP1, AC099681.2, GTF2I, HSPB1, CLDN12, ENSG00000273299, LSMEM1, ENSG00000292309, RHEB, ANK1, ENSG00000289514, ASPH, OXR1, PVT1, PTP4A3, NFX1,
ENSG00000289159, ZFAND5, ENSG00000288865, TLE4, AL359710.1, PTPA, AL161785.2, ENSG00000179082, OFD1, TRAPPC2, LOC105373244, ISG15, AL645608.1, GNB1, AL590822.1, ERRFI1, ENSG00000238290, RNU5E-1, AL021155.5, RNU1-1, AL137802.2, ENSG00000285853, ALDH4A1, RPL11, LYPLA2,
MIR4425, OSTCP2, LOC105376892, DNAJC8, SESN2, SNORA73B, TAF12, AL360012.1, RNU11, AGO1, AL354702.2, PABPC4, GTF2F2P2, MIR6733, LOC107984948, RNU6-369P, RNU5F-1, RNU5D-1, RAD54L, ENSG00000290081, TAL1, EPS15, OSBPL9, ROR1-AS1, ENSG00000234784,
ACADM, ENSG00000230863, NEXN-AS1, DNAJB4, AC103591.3, PRKACB, DDAH1, AC092807.2, AC092807.3, PKN2-AS1, GBP2, LRRC8C, LRRC8C-DT, ENSG00000271949, EVI5, SLC44A3-AS1, LRRC39, MYBPHL, AL591742.2, BCAS2, LOC112268234, ATP1A1, MIR942, RNVU1-19, AC253572.2,
RNVU1-31, ENSG00000244619, HJV, RNVU1-8, PRKAB2, ENSG00000180867, AC242426.2, CHD1L, RNVU1-7, RNVU1-22, RNVU1-2, MIR6077, ENSG00000206828, LINC00869, BOLA1, H2AC21, TARS2, FALEC, ARNT, PRUNE1, AL450992.1, ENSG00000289935, RNU6-239P, TMEM79, SMG5,
HAPLN2, MIR5187, DDR2, RCSD1, AL031733.2, ENSG00000289466, ENSG00000288139, MIR199A2, ENSG00000230630, RASAL2, ABL2, ENSG00000228918, LINC01686, NAV1, ENSG00000232296, LINC01353, TRAF3IP3, RNU5A-8P, KCNK2, TLR5, LOC124904522, SDE2, ENSG00000289341, PARP1, H2AC25,
H2BC26, RN7SKP276, AGT, ENSG00000289057, LINC01132, LNCATV, LINC01348, ENSG00000229291, CHRM3-AS2, FH, KMO, AKT3, RPL7AP82, ENSG00000289882, ENSG00000289994, ENSG00000229672, ENSG00000233117, DCLRE1C, EBLN1, AL157831.2, OTUD1, AL512603.2, ENSG00000228667, ENSG00000232624, ENSG00000234811,
SNORD3J, C10orf71, ENSG00000236208, AC069079.1, AL592430.1, ECD, FAM149B1, SYNPO2L, CCSER2, RNU1-19P, STAMBPL1, IFIT2, LOC124902477, IFIT3, HHEX, PIK3AP1, AL353740.1, SMC3, AL139407.1, BAG3, CD81, ART5, ART1, HBD, ENSG00000271758,
COX6CP5, CASC23, DENND2B, WEE1, LINC02709, ENSG00000289919, MIR6124, ENSG00000254680, TEAD1, CSRP3, ENSG00000254453, METTL15, ENSG00000255207, AC090692.2, RAG1, TRAF6, ENSG00000280331, LOC101928894, MADD-AS1, CELF1, FNBP4, ENSG00000273255, AP003557.2, AP001363.2, NXF1,
SLC3A2, SNHG1, SNORD25, SNORD27, SNORD26, RASGRP2, NEAT1, ENSG00000278050, ENSG00000278144, ENSG00000277599, ENSG00000278217, MASCRNA, TALAM1, KAT5, AP006287.2, NPAS4, MIR6860, KMT5B, DNAJB13, SERPINH1, AP001189.5, SYTL2, AP003059.2, CTSC, LOC101929174,
ENSG00000250519, ENSG00000289383, ENSG00000254638, SIDT2, MIR100HG, FLI1, AC005343.1, PTMS, C12orf57, RNU7-1, U47924.2, GABARAPL1, TAS2R13, MANSC1, APOLD1, EMP1, AC092112.1, PTPRO, LINC02909, RASSF8, AC012150.2, FAR2-AS1, FGD4, PRICKLE1, ENSG00000240759,
TMEM117, ENSG00000278896, AC074029.3, ENSG00000269514, TUBA1B, ENSG00000258017, LIMA1, MAP3K12, HOXC9, CBX5, MIR148B, NACA, AC026120.3, ENSG00000280320, ENSG00000256083, RPL21P18, LOC124902964, ENSG00000257497, NAP1L1, AC074031.1, AC079598.1, ENSG00000257725, LINC01619, LOC105369908, LINC02412,
SOCS2, SOCS2-AS1, APAF1, IGF1, UQCC6, TXNRD1-AS1, AC089985.1, ENSG00000289387, AC087893.2, PPP1CC, NAA25, TBX3, MAP1LC3B2, RNU4-1, AC069209.1, AC069209.2, ZCCHC8, AC127002.2, SBNO1, SBNO1-AS1, MIR8072, ENSG00000278866, ENSG00000279171, ADGRD1, ENSG00000279581,
IFT88, LOC105370103, RPLP1P13, C1QTNF9, CPAP, ENSG00000273628, LNX2, LINC00426, RN7SKP2, ENSG00000271216, SMIM2-AS1, LINC01198, AL359880.1, ENSG00000277752, AL353660.1, LMO7, LMO7-AS1, ENSG00000224933, AL136442.1, SPRY2, ENSG00000286334, ITGBL1, TPP2, COL4A2-AS1, GAS6,
GAS6-DT, LINC00454, BX072579.2, OR11H6, TRAJ12, TRAJ11, TRAJ10, HEATR5A, HEATR5A-DT, AL136298.1, NFKBIA, SLC25A21, ENSG00000214900, LINC00640, ENSG00000258537, RNU6-1291P, SAMD4A, CCDC198, TIMM9, KIAA0586, SPTB, ENSG00000288779, ENSG00000289626, ACTN1, AC004817.3,
AC004817.5, ENSG00000279594, ENSG00000289347, CIPC, ENSG00000259164, AL139193.1, BDKRB1, EXOC3L4, FMN1, LOC105370777, ENSG00000137843, ENSG00000259521, RPAP1, RNU6-188P, ZNF106, UBR1, ENSG00000259773, ATOSA, AC103740.2, CILP, SMAD3, C15orf61, IQCH-AS1, PIAS1, THSD4,
LOC124903523, CSK, DNAJA4, ENSG00000254779, LOC105370947, ENSG00000291159, AKAP13, IDH2, ENSG00000259685, SEMA4B, ZNF774, CHD2, MIR3175, SNRPA1, SNRPA1-DT, SRRM2, SRRM2-AS1, PKMYT1, AC004233.3, GLIS2-AS1, AC027277.2, AC007220.2, MRTFB, NTAN1, GGA2,
MYLK3, ENSG00000259846, LINC01572, AC009139.1, AC009145.3, ENSG00000279142, CYBA, AC090617.1, ENO3, NUP88, RPAIN, TXNDC17, KIAA0753, LOC122526780, SPICP3, SNORD118, SPAG5, ENSG00000227543, ENSG00000263709, RDM1, DUSP14, LOC101929494, CDK12, TMUB2, ASB16-AS1,
SP2, ENSG00000264920, SPOP, TOB1, TOB1-AS1, SUPT4H1, RNVU1-34, ENSG00000278863, BCAS3, ENSG00000265262, AXIN2, LINC01483, ENSG00000227036, UBALD2, SPHK1, AC016168.1, ENSG00000279572, ENSG00000267737, TIMP2, MAFG, MAFG-AS1, AC145207.1, AC132872.1, LINC01970, ENSG00000266373,
DLGAP1-AS6, RAB31, ENSG00000263682, ABHD3, ZNF24, CELF4, LOC124904288, ENSG00000280365, ENSG00000277324, TCF4, AC100847.1, AC027097.2, AC064801.1, SERPINB7, CIRBP, ANKRD24, CHAF1A, AC005339.1, RPL36, MARCHF2, YJU2B, RFX1, AC022098.4, TPM4, KCNN1,
PDE4C, AC005381.1, ERVE-5, AC008738.1, HSPB6, PROSER3, ENSG00000267375, AC104534.1, DYRK1B, AXL, TMEM91, TOMM40, ENSG00000267282, AC074212.1, DMPK, PLA2G4C, MAMSTR, BAX, PTH2, GFY, KCNC3, ENSG00000289950, KLKP1, CTU1, ENSG00000224579,
ZNF8-ERVK3-1, ZNF8-DT, ZNF8, TMEM18, TMEM18-DT, ENSG00000236008, LINC01954, ENSG00000239899, AC009486.1, RAD51AP2, LOC100505774, ENSG00000280154, LTBP1, RASGRP3, LINC03063, RNU6-951P, ATL2, RN7SL531P, STON1-GTF2A1L, RTN4, XPO1, SPRED2, LOC100421347, MCEE, ENSG00000233155,
C2orf81, MAT2A, RNU2-63P, LOC105374852, LINC01849, AC092168.2, MAP4K4, FHL2, AC005040.2, AC064869.1, AC017002.6, LYPD1, ENSG00000228236, AC008063.2, FAP, CSRNP3, XIRP2, ENSG00000254552, SPC25, KLHL41, METTL5, ENSG00000225205, SP9, ENSG00000226564, ITGAV,
MIR1245A, MIR1245B, ENSG00000290089, RNU6-169P, MPP4, RNA5SP118, BARD1, SNHG31, LINC01963, DOCK10, MIR4439, ENSG00000230621, AC062015.1, LOC124900533, SPP2, KLHL30, ANKMY1, FAM110A, ENSG00000233578, SHLD1, CDK5RAP1, ENSG00000288878, RALY, RALY-AS1, PPP1R16B,
RNU6ATAC38P, TNNC2, PCIF1, AL162458.1, ENSG00000289895, SPATA2, LINC01270, SALL4, ENSG00000287886, ENSG00000236352, MIR4756, BCAS1, LOC105372725, ENSG00000233236, ENSG00000279534, MIR155, ATP5PF, GABPA, LINC00161, MAP3K7CL, ENSG00000236056, KRTAP21-3, RCAN1, RUNX1-AS1, ENSG00000159216,
DYRK1A, LOC105372802, ENSG00000205622, SH3BGR, LOC101928796, SEPTIN5, GP1BB, MYO18B, TFIP11, TFIP11-DT, ENSG00000231369, LIF, LIF-AS2, MYH9, GRAP2, MIR4766, ITPR1, ITPR1-DT, BHLHE40, HRH1, CAND2, ENSG00000228242, ENSG00000290044, ANKRD28, RBMS3-AS2,
LINC01985, KLHL25P1, CMTM6, CNOT10, ENSG00000289420, ENSG00000223797, ENSG00000289169, AC099541.1, LOC124906232, C3orf86P, RPS27P30, PRICKLE2-AS3, SAMMSON, FOXP1, CCDC137P1, GBE1, LINC00973, PCNP, ALCAM, AC079382.2, DIMT1P1, C3orf52, POLQ, ENSG00000275348, SLC49A4,
HSPBAP1, AMOTL2, KY, ENSG00000241143, KIAA1328P1, LINC00881, ENSG00000289409, SCHIP1, MTND4LP10, ENSG00000242178, TBL1XR1, LINC02015, AC007953.1, LOC124906348, IGF2BP2, TPRG1, ENSG00000234076, LINC02026, HES1, ENSG00000289385, PPP1R2, SMCO1, RGS12, CRMP1, WDR1,
SOD3, ZCCHC4, AC068944.1, LNX1, LNX1-AS2, LOC124900175, ENAM-AS1, AC112253.1, ANTXR2, RASGEF1B, AC073840.1, AC131944.1, MIR3684, RPL21P49, DKK2, PLA2G12A, LOC105377378, MYOZ2, LINC02172, ELF2, ENSG00000288785, NOAZFP, OTUD4, SH3D19, AC096736.2,
LINC02272, ENSG00000287226, RAPGEF2, ENSG00000248552, PALLD, AC093849.3, MIR4276, ENSG00000250636, AC074194.1, ACSL1, ENSG00000286256, SLC25A4, LRP2BP, ANKRD37, SORBS2, ENSG00000248925, PDCD6, PDCD6-AHRR, CDH18, ENSG00000248587, DAB2, ENSG00000289699, LINC02104, RPL37, MRPS30,
MRPS30-DT, AC022433.1, ENSG00000288957, ENSG00000249069, IL31RA, MAST4, ENSG00000229666, AC093278.2, ENSG00000249743, FOXD1, ENSG00000289535, S100Z, ENSG00000249372, ENSG00000213755, MIR4280, LUCAT1, Metazoa_SRP, RHOBTB3, ENSG00000250362, MIR583, RNU6-524P, CAST, AC020900.1, LNPEP, AC009126.1,
PAM, TSLP, NREP, KCNN2, AK3P4, ENSG00000248752, LINC02863, TH2LCRR, ENSG00000280104, C5orf15, AC005355.1, ENSG00000280987, SNHG4, RNU5B-4P, STING1, ENSG00000249689, VTRNA1-2, FGF1, ENSG00000231579, SH3TC2, MIR584, SH3TC2-DT, ENSG00000241907, CAMK2A, AC091962.1,
RNF145, LOC102546299, AC091820.2, MXD3, PRR7, ENSG00000246334, MIR4638, TGILR, LOC100130357, LOC105374971, H4C1, H3C2, H2BC4, ENSG00000291336, H2BC8, H2AC8, HMGN4, LINC00240, ENSG00000287966, H2BC11, H2AC11, H4C9, H2BC12, MIR3143, H2AC12,
H2AC13, H2BC15, H2AC15, H2BC17, H2AC17, MOG, HCG20, CLIC1, BTBD9-AS1, ATP6V0CP3, BICRAL, HSP90AB1, RPL36P10, LOC128092246, ZNF451, PRIM2, PTP4A1, SCAT8, SLC17A5, LOC124901509, ENSG00000230309, TTK, PM20D2, RNY3P11, ENSG00000217041,
LOC124901497, ENSG00000288916, TRAPPC3L, CALHM5, TRDN, LAMA2, TMEM244, LINC01013, AL591115.1, LOC124901407, ENSG00000283265, CCDC28A, CCDC28A-AS1, CITED2, LINC02941, ENSG00000234147, PEX3, ADAT2, RNA5SP221, UTRN, STXBP5-AS1, ENSG00000289851, ENSG00000236591, PLEKHG1, DCPH1,
RMND1, SNORD28B, LINC02901, RNU6-730P, ENSG00000225879, THBS2, PDGFA-DT, RNU6-218P, AC011891.2, AC011287.1, DGKB, AC073333.1, AC010082.1, CREB5, MTURN, LINC01449, MIR4657, PHKG1, CCL24, STYXL1, MDH2, PHTF2, DMTF1, DMTF1-AS1, AC002456.1,
HEPACAM2, SERPINE1, RNU6-1136P, SRPK2, AC004917.1, IMMP2L, HRAT17, SMIM30, ENSG00000289630, CAV2-DT, CAV1, ENSG00000004866, RNA5SP241, ASB15, RBM28, RNU7-27P, CPA4, ENSG00000274500, ENSG00000278055, LINC00513, LINC-PINT, ENSG00000233263, ENSG00000236386, AKR1B1, ENSG00000289600,
KRABD3, SMARCD3, AC005486.1, PRKAG2, ENSG00000290095, ENSG00000248538, AC079200.1, PRSS51, ENSG00000253257, ENSG00000289145, PSD3-AS1, SLC39A14, LOXL2-AS1, ENSG00000289461, DUSP4, ENSG00000285601, LOC101929470, AC131254.2, DUSP26, AC124067.2, AP3M2, LYN, RPS20, SNORD54, ENSG00000253603,
AC012103.1, RN7SL760P, LINC01111, AC013509.1, LOC105375635, VIRMA, VIRMA-DT, AC018442.2, ENSG00000251003, ENSG00000253227, LINC00964, LOC105375743, MYC, CASC11, MIR1204, ENSG00000278324, MIR1205, AC103718.1, ENSG00000280326, PTK2, MAFA, PLEC, ADCK5, KANK1-AS1, AL137071.1,
PLPP6, PDCD1LG2, LINC01239, RIGI, SPINK4, UBE2R2-AS1, ENSG00000287287, TJP2, TMC1, FRMD3, ENSG00000289123, PRSS47P, AL807757.2, ERCC6L2-AS1, ERCC6L2, AL133477.3, PRXL2C, HEMGN, ENSG00000277465, PALM2AKAP2-AS1, ECPAS, RGS3, GSN, GSN-AS1, ENSG00000234881,
NEK6, FPGS, AL158207.2, AL669970.2, TOR4A, MT-TF, MT-RNR1, MT-ND1, MT-TL1, MT-TV, MT-RNR2, MT-ND3, MT-ND4, MT-CO3, MT-TG, MT-TR, MT-ND4L, MT-ND5, MT-TH, MT-TS2, MT-TL2, MT-TT, MT-TP, PNPLA4, ENSG00000285679,
ENSG00000229083, KLHL15, ZFX, ENSG00000289570, ENSG00000229693, DNAAF6, NUP62CL, LOC101928335, FHL1
